GO0046324 regulation of glucose import
Homo sapiens, miEAA, miRWalk GO mature

microRNAs (21):
- hsa-miR-877-5p
- hsa-miR-484
- hsa-miR-192-5p
- hsa-miR-215-5p
- hsa-miR-324-3p
- hsa-let-7b-5p
- hsa-let-7e-5p
- hsa-miR-423-3p
- hsa-miR-375-3p
- hsa-miR-125a-5p
- hsa-miR-21-5p
- hsa-miR-877-3p
- hsa-miR-98-5p
- hsa-miR-155-5p
- hsa-miR-103a-3p
- hsa-miR-32-5p
- hsa-miR-96-5p
- hsa-miR-125b-5p
- hsa-miR-143-3p
- hsa-miR-340-5p
- hsa-miR-16-5p
